PMC6547541-13059 2019 1713 MOESM2 ESM.xlsx-PageRank DN-Unnamed 27
Homo sapiens, Enrichr library Rummagene signatures

Study: PMC6547541
Set type: gene sets mined from supplementary tables of open-access papers
Resource: https://rummagene.com/

Labelled down (257):
NCOA2, MNDA, PARP10, E2F1, MED31, OTX1, ORC1, TOP1, SETD1B, SF3B4, NEDD4L, RB1CC1, INPPL1, ZNF524, PRKDC, STAT1, MED1, TET2, IRF7, SOX8, ILK, SEC16B, IGF2, TARBP2, HMGA1,
KDM2A, MET, MRTFA, NACC1, TEAD4, ZBTB45, RAB27A, TARS2, HNRNPA0, PATZ1, TCF3, SMARCA2, IRF5, ITGA6, EIF5, NFIA, PRKCSH, PIM1, RBX1, F2RL1, GATC, ESR1, H1-2, RUVBL2, ETS1,
ZNF710, PSMB10, TNFRSF1B, JUN, SATB1, EGFR, IRAK1, RBM14, NKX6-1, SMYD3, SNRNP70, ZBTB22, KAT5, GSPT1, TFPT, TP53INP1, ZBTB7A, NME1-NME2, OTUD7B, POFUT1, TNFSF13, RNH1, SAMHD1, ZNF704, SMAD6,
S1PR1, STRAP, TAF6, RAF1, HOXB2, NFKBIL1, XRCC6, NME2, RGS2, ONECUT1, SMARCD1, FKBP8, PBX1, ZXDA, GREM2, CDK9, ERF, EIF4G1, FZD5, EIF2AK4, IREB2, NR5A2, SCAP, UBXN2A, TFAM,
TRIM38, SRPK1, MAP3K5, HSF1, THRAP3, TAF15, MED25, RTF1, MNX1, MNAT1, MTA2, MECP2, MAN2B1, EIF2AK3, PTGES2, RHOG, P2RY1, NR2F6, MKNK2, PPRC1, SIX3, TAF8, POM121C, SMARCD3, MKKS,
RPLP0P6, LMNA, PDPK2P, SLC9A1, TRIB2, RLIM, PAWR, ZNF362, SUPT5H, RBM14-RBM4, CTNNBIP1, NFE2L3, TGIF2, INO80E, EXOSC5, F2, NR2F2, HAMP, UBAP2, PRDM16, H2AC4, RBM39, PNRC1, OVOL1, SFPQ,
CEBPG, KDM6A, U2AF2, LSM14A, CHEK2, PIWIL2, PTPN22, MNT, CEBPA, VTN, RBPMS2, TRIM11, NME2P1, ZNF205, FBXW11, DAPK3, PROX1, MAML1, TADA3, ZFHX3, TRIM24, PIWIL4, PINK1, TCF19, NFKBIB,
MED12, GPRC5C, EP300, VARS2, POM121B, PRKD2, GTF2IRD1, LGR4, TRIM8, ZFP36, TNIP2, SSB, KHSRP, SPRED2, E2F3, TRIM62, PDPK1, YAP1, SETD7, ZBTB16, TSKU, MICAL2, MKNK1, HIF1A, MTA1,
TOB2, WDR5, GMCL2, PLA2G1B, PKIG, MACC1, DAXX, ZXDB, POLR2H, OLIG1, LEFTY1, NOS1, RPLP0, PTK2B, NFKB2, RPL7, NSD3, HMG20B, MAP2K3, SMAD1, ZNF513, SAV1, MORF4L1, DDX6, DNM2,
TAF11, POM121, RNF25, SMO, TIPARP, NPAS2, RBPJ, LEPR, HNRNPR, LTF, HSBP1, GMCL1, MACROH2A2, SORBS3, H2AC8, ERP29, PRCC, RPS6KB2, SMG5, TCF7L1, PYHIN1, TFE3, FGF10, CD4, CILK1,
POLDIP3, CBX4, TICAM1, LBH, ELP1, DOT1L, CCNH
